plus-end specific microtubule depolymerization
Mus musculus, Gene Ontology annotations

The removal of tubulin heterodimers from the plus end of a microtubule.

Identifier: GO:0070462
Parent terms: is a microtubule depolymerization
Aspect: biological process
Evidence codes: IMP mutant phenotype

Genes annotated directly (1):
- Kif19a (kinesin family member 19A): involved in, IMP PMID:23168168
